Organism: Homo sapiens
Source: Enrichr library Rare Diseases GeneRIF ARCHS4 Predictions
Set type: genes associated with a disease
Resource: https://www.ncbi.nlm.nih.gov/gene/about-generif

Genes (200):
RAB35 SEC16A MED13L GRAMD1A LILRB2 KDM3B STAT6 IGF2R POM121 ATXN1L XPO6 CYTH1 TMEM127 PPP1R18 BLTP2 KDM6B TATDN2 GRK2 HNRNPUL1 SMG5 DENND4B ATP13A3 FOSL2 CHST11 KDM5C
STAT5B UBTF WDR1 RIPK1 GNAI2 TLN1 DDX17 BACH1 TYK2 ATXN7L3 GCN1 PILRA FLII SLC6A6 FMNL1 KLF13 MARK2 NOTCH2 ACTR2 ZNF710 NFKB2 PIM3 ZC3H12A USP12 MYH9
NFKB1 N4BP1 LILRB3 TRIP12 TLR8 EMILIN2 SEPTIN9 TRAF1 MGAT1 U2AF2 BCL3 ARHGEF2 GANAB RAPGEF1 PFKFB3 CNOT1 AKT1 SP1 DCAF15 SRRM2 GATAD2A TCF20 MAN2B1 B4GALT5 PRRC2A
MAFG ARAP1 ADAR TLR2 CSNK1G2 NINJ1 ZNF592 ACIN1 EML3 MAPKAPK2 RELB ATXN2L NBEAL2 DOCK2 RNF19B BAZ2A SMAP2 STAT5A CPSF7 STX11 HUWE1 CIC PLEKHM2 FBRS HCK
TNFAIP2 SMCR8 SZRD1 XAB2 SUPT6H UBR4 HNRNPL DNM2 DOT1L FURIN PATL1 MOGS HTT MCM3AP TNFRSF1B USP19 SART1 KMT2B HIRA SRCAP TFE3 SOCS3 NCF2 LDB1 VASP
APH1A TRIM25 PIK3AP1 ELL DENND5A CMTR1 LMNB1 TICAM1 DHX38 TBC1D2B PRPF8 PPP6R1 AP5B1 NOD2 MSN KDM2A ARHGEF11 TRRAP SF1 OGFR PICALM AMPD3 UPF1 ITGAX LITAF
HELZ2 WDR81 ACSL1 EIF4G1 INPPL1 NOP9 TNIP1 LYN CEBPB CNOT3 PACSIN2 KHNYN ISY1-RAB43 RNF169 ZDHHC5 IL10RA NADK CCAR2 LAMP1 TRAPPC10 STK40 SBNO2 AQP9 TGFB1 FAM120A
PIK3R5 CHMP4B PRKCD NUP153 OGFRL1 UBN1 PBX2 ELF4 PLEKHO2 PTPN1 TCIRG1 PHRF1 WDR26 ANAPC2 MYO9B EHBP1L1 DIAPH1 UNC93B1 TAOK2 EHD1 GAK ABCC1 REXO1 MCL1 PTPRJ

Gene list: Pheochromocytoma-islet cell tumor syndrome
